# maltose alpha-D-glucosyltransferase activity

Organism: Dictyostelium discoideum
Source: Gene Ontology annotations
Aspect: molecular function
Evidence codes: IEA electronic annotation

Catalysis of the reaction: maltose = trehalose.

Genes annotated directly (1):
- DDB_G0282715 (hypothetical protein): enables, IEA

Identifier: GO:0047471
Parent terms: is a intramolecular transferase activity
